GO term: intracellularly ATP-gated chloride channel activity
Species: Xenopus laevis
Database: Gene Ontology annotations
Description: Enables passage of a chloride ion through a transmembrane channel that opens when ATP is bound by the channel complex or one of its constituent parts on the intracellular side of the plasma membrane.
Identifier: GO:0005260
Synonyms: CFTR
Parent terms: is a chloride channel activity; is a ligand-gated monoatomic anion channel activity; is a intracellularly ATP-gated ion channel activity; is a polypeptide conformation or assembly isomerase activity
Aspect: molecular function
Evidence codes: IEA electronic annotation; ISS sequence or structural similarity

Genes annotated directly (3):
- abcc4.L (ATP binding cassette subfamily C member 4 L homeolog): enables, IEA
- cftr.L (cystic fibrosis transmembrane conductance regulator L homeolog): enables, IEA; ISS
- cftr.S (cystic fibrosis transmembrane conductance regulator S homeolog): enables, IEA
